proline:sodium symporter activity
Danio rerio, Gene Ontology annotations

Enables the transfer of a solute or solutes from one side of a membrane to the other according to the reaction: proline(out) + Na+(out) = proline(in) + Na+(in).

Identifier: GO:0005298
Synonyms: sodium/proline symporter activity
Parent terms: is a amino acid:sodium symporter activity; is a organic acid:sodium symporter activity; is a carboxylic acid transmembrane transporter activity
Aspect: molecular function
Evidence codes: IBA biological aspect of ancestor; ISS sequence or structural similarity

Genes annotated directly (2):
- slc38a2 (solute carrier family 38 member 2): enables, ISS
- slc6a15 (solute carrier family 6 member 15): enables, IBA
